Relations of Homo sapiens POU2F3 in curated interaction databases, through Pathway Commons

POU2F3 interacts with ANAPC16 (BioGRID) [PMID 33961781]; ARHGAP24 (BioGRID) [PMID 36168627]; BCL6 (IntAct/BioGRID) [PMID 16147992]; CDC27 (BioGRID) [PMID 33961781]; CREBBP (BioGRID/HPRD) [PMID 11429405].